Organism: Caenorhabditis elegans
Source: Alliance of Genome Resources disease annotations
Evidence codes: IEA electronic annotation

Associated genes (2):
- zmp-5 (Peptidase metallopeptidase domain-containing protein): implicated via orthology, IEA based on MMP13 (Hsa)
- zmp-6 (Peptidase metallopeptidase domain-containing protein): implicated via orthology, IEA based on MMP13 (Hsa)

Disease: spondyloepimetaphyseal dysplasia, Missouri type
A spondyloepimetaphyseal dysplasia that has material basis in mutations in the MMP13 gene which results in a pear-shaped vertebrae, abnormal metaphyseal changes, and genu varum deformities.
Identifier: DOID:0080030
Synonyms: SEMD, Missouri type
Parent terms: is a autosomal dominant disease; is a spondyloepimetaphyseal dysplasia
